Organism: Homo sapiens
Source: DSigDB
Evidence: PubChem bioassay activity

Targets (4):
- ESR1 (estrogen receptor 1): ER Potency (uM) 0.332659 uM; Potency 0.403 uM
- TDP1 (tyrosyl-DNA phosphodiesterase 1): Potency 0.1276 uM; Potency 0.1432 uM
- AR (androgen receptor): AR Potency (uM) 0.296482 uM
- NR3C1 (nuclear receptor subfamily 3 group C member 1): Potency 0.0574 uM

Compound: proscillaridin
